Organism: Homo sapiens
Source: Enrichr library Rummagene kinases
Set type: gene sets mined from supplementary tables of open-access papers
Resource: https://rummagene.com/

Genes (101):
- ADAM9 (ADAM metallopeptidase domain 9)
- ALDH2 (aldehyde dehydrogenase 2 family member)
- ALOX15B (arachidonate 15-lipoxygenase type B)
- APP (amyloid beta precursor protein)
- ASGR2 (asialoglycoprotein receptor 2)
- BCAT1 (branched chain amino acid transaminase 1)
- C8orf44-SGK3 (C8orf44-SGK3 readthrough)
- CARD9 (caspase recruitment domain family member 9)
- CCDC149 (coiled-coil domain containing 149)
- CCDC88A (coiled-coil and HOOK domain protein 88A)
- CD33 (CD33 molecule)
- CD36 (CD36 molecule (CD36 blood group))
- CLPB (ClpB family mitochondrial disaggregase)
- COL8A2 (collagen type VIII alpha 2 chain)
- COMMD9 (COMM domain containing 9)
- COMT (catechol-O-methyltransferase)
- CPM (carboxypeptidase M)
- CPNE8 (copine 8)
- CREG1 (cellular repressor of E1A stimulated genes 1)
- CRTAP (cartilage associated protein)
- CSF1R (colony stimulating factor 1 receptor)
- CTIF (cap binding complex dependent translation initiation factor)
- CTSB (cathepsin B)
- CYFIP1 (cytoplasmic FMR1 interacting protein 1)
- DLG4 (discs large MAGUK scaffold protein 4)
- DUSP3 (dual specificity phosphatase 3)
- ERMAP (erythroblast membrane associated protein (Scianna blood group))
- FBP1 (fructose-bisphosphatase 1)
- FLT3 (fms related receptor tyrosine kinase 3)
- FSTL3 (follistatin like 3)
- FUCA2 (alpha-L-fucosidase 2)
- FZD1 (frizzled class receptor 1)
- FZD5 (frizzled class receptor 5)
- GASK1B (golgi associated kinase 1B)
- GFRA2 (GDNF family receptor alpha 2)
- GLCE (glucuronic acid epimerase)
- HADHA (hydroxyacyl-CoA dehydrogenase trifunctional multienzyme complex subunit alpha)
- HK1 (hexokinase 1)
- HMGB3 (high mobility group box 3)
- HNMT (histamine N-methyltransferase)
- HSD17B4 (hydroxysteroid 17-beta dehydrogenase 4)
- HTRA1 (HtrA serine peptidase 1)
- IDH1 (isocitrate dehydrogenase (NADP(+)) 1)
- IQSEC2 (IQ motif and Sec7 domain ArfGEF 2)
- ITSN1 (intersectin 1)
- KCNK6 (potassium two pore domain channel subfamily K member 6)
- KCTD12 (potassium channel tetramerization domain containing 12)
- KDELR1 (KDEL endoplasmic reticulum protein retention receptor 1)
- LDLRAD3 (low density lipoprotein receptor class A domain containing 3)
- LIPA (lipase A, lysosomal acid type)
- LRP1 (LDL receptor related protein 1)
- LRP3 (LDL receptor related protein 3)
- LTA4H (leukotriene A4 hydrolase)
- MAP2K1 (mitogen-activated protein kinase kinase 1)
- MARCO (macrophage receptor with collagenous structure)
- MARVELD1 (MARVEL domain containing 1)
- MERTK (MER proto-oncogene, tyrosine kinase)
- MGST1 (microsomal glutathione S-transferase 1)
- MITF (melanocyte inducing transcription factor)
- MMP14 (matrix metallopeptidase 14)
- MRAS (muscle RAS oncogene homolog)
- MS4A14 (membrane spanning 4-domains A14)
- MS4A6A (membrane spanning 4-domains A6A)
- MS4A6E (membrane spanning 4-domains A6E)
- MYO7A (myosin VIIA)
- NAGA (alpha-N-acetylgalactosaminidase)
- NCEH1 (neutral cholesterol ester hydrolase 1)
- NIBAN2 (niban apoptosis regulator 2)
- NT5DC2 (5'-nucleotidase domain containing 2)
- PAQR4 (progestin and adipoQ receptor family member 4)
- PELI3 (pellino E3 ubiquitin protein ligase family member 3)
- PLCB3 (phospholipase C beta 3)
- PRICKLE4 (prickle planar cell polarity protein 4)
- RAB13 (RAB13, member RAS oncogene family)
- RASL11A (RAS like family 11 member A)
- SAP30 (Sin3A associated protein 30)
- SGK3 (serum/glucocorticoid regulated kinase family member 3)
- SGMS2 (sphingomyelin synthase 2)
- SHROOM1 (shroom family member 1)
- SHTN1 (shootin 1)
- SIGLEC6 (sialic acid binding Ig like lectin 6)
- SLC27A1 (solute carrier family 27 member 1)
- SLC2A9 (solute carrier family 2 member 9)
- SLC36A4 (solute carrier family 36 member 4)
- SLC39A11 (solute carrier family 39 member 11)
- SLITRK4 (SLIT and NTRK like family member 4)
- SMAD1 (SMAD family member 1)
- SNX21 (sorting nexin family member 21)
- SPRED1 (sprouty related EVH1 domain containing 1)
- ST14 (ST14 transmembrane serine protease matriptase)
- STAB1 (stabilin 1)
- STEAP3 (STEAP3 metalloreductase)
- SUMF1 (sulfatase modifying factor 1)
- TGFBI (transforming growth factor beta induced)
- TMEM144 (transmembrane protein 144)
- TMEM150B (transmembrane protein 150B)
- TPP1 (tripeptidyl peptidase 1)
- TRPV4 (transient receptor potential cation channel subfamily V member 4)
- VCAN (versican)
- XXYLT1 (xyloside xylosyltransferase 1)
- ZNF503 (zinc finger protein 503)

Gene set: PMC4580625-pone.0138726.s006.xlsx-Immune Molecular modules-FLT3 Mod FLT3
Study: PMC4580625
